Gene list: MECOM
Species: Homo sapiens
Database: Harmonizome dataset Pathway Commons Protein-Protein Interactions
Description: MDS1 and EVI1 complex locus. The protein encoded by this gene is a transcriptional regulator and oncoprotein that may be involved in hematopoiesis, apoptosis, development, and cell differentiation and proliferation. The encoded protein can interact with CTBP1, SMAD3, CREBBP, KAT2B, MAPK8, and MAPK9. This gene can undergo translocation with the AML1 gene, resulting in overexpression of this gene and the onset of leukemia. Several transcript variants encoding a few different isoforms have been found for this gene. [provided by RefSeq, Mar 2011] (NCBI Entrez Gene Database, 2122)
Link: http://www.ncbi.nlm.nih.gov/gene/2122
Set type: interacting protein
Association: protein-protein associations from low-throughput or high-throughput protein-protein interaction data
Measurement: association by data aggregation

Genes (25):
- CREBBP (CREB binding lysine acetyltransferase)
- CTBP1 (C-terminal binding protein 1)
- EHMT2 (euchromatic histone lysine methyltransferase 2)
- ELAVL1 (ELAV like RNA binding protein 1)
- FOS (Fos proto-oncogene, AP-1 transcription factor subunit)
- FOSB (FosB proto-oncogene, AP-1 transcription factor subunit)
- FOSL2 (FOS like 2, AP-1 transcription factor subunit)
- HDAC1 (histone deacetylase 1)
- HDAC4 (histone deacetylase 4)
- JUN (Jun proto-oncogene, AP-1 transcription factor subunit)
- JUNB (JunB proto-oncogene, AP-1 transcription factor subunit)
- KAT2B (lysine acetyltransferase 2B)
- MBD3 (methyl-CpG binding domain protein 3)
- PIAS4 (protein inhibitor of activated STAT 4)
- PRMT1 (protein arginine methyltransferase 1)
- SIRT1 (sirtuin 1)
- SMAD1 (SMAD family member 1)
- SMAD2 (SMAD family member 2)
- SMAD3 (SMAD family member 3)
- SMAD4 (SMAD family member 4)
- SOX2 (SRY-box transcription factor 2)
- SUMO1 (small ubiquitin like modifier 1)
- SUV39H1 (SUV39H1 histone lysine methyltransferase)
- UXT (ubiquitously expressed prefoldin like chaperone)
- YY1 (YY1 transcription factor)
